MAP kinase activity (GO:0004707)
Rattus norvegicus, miEAA, GO Annotations indirect mature

microRNAs (4):
rno-miR-143-3p, rno-miR-24-3p, rno-miR-290, rno-miR-350
